GOLGA8A
Homo sapiens, miEAA, miRTarBase mature

microRNAs (42):
- hsa-miR-548l
- hsa-miR-526b-5p
- hsa-miR-3973
- hsa-miR-4439
- hsa-miR-1291
- hsa-miR-125a-5p
- hsa-miR-4468
- hsa-miR-345-3p
- hsa-miR-4732-3p
- hsa-miR-32-5p
- hsa-miR-5582-5p
- hsa-miR-363-3p
- hsa-miR-1252-3p
- hsa-miR-6857-3p
- hsa-miR-6855-3p
- hsa-miR-3136-5p
- hsa-miR-25-3p
- hsa-miR-153-3p
- hsa-miR-92b-3p
- hsa-miR-548c-3p
- hsa-miR-367-3p
- hsa-miR-4513
- hsa-miR-10a-5p
- hsa-miR-513c-3p
- hsa-miR-92a-3p
- hsa-miR-3606-3p
- hsa-miR-4319
- hsa-miR-4712-3p
- hsa-miR-578
- hsa-miR-513a-3p
- hsa-miR-4282
- hsa-miR-670-5p
- hsa-miR-4423-3p
- hsa-miR-4705
- hsa-miR-331-3p
- hsa-miR-6834-3p
- hsa-miR-3622a-5p
- hsa-miR-646
- hsa-miR-335-5p
- hsa-miR-125b-5p
- hsa-miR-5705
- hsa-miR-3662
